sulfate assimilation
Homo sapiens, Gene Ontology annotations

The pathways by which inorganic sulfate is processed and incorporated into sulfated compounds.

Identifier: GO:0000103
Synonyms: sulphate assimilation
Parent terms: is a sulfur compound metabolic process
Aspect: biological process
Evidence codes: IBA biological aspect of ancestor; IDA direct assay; IEA electronic annotation; IMP mutant phenotype

Genes annotated directly (2):
- PAPSS2 (3'-phosphoadenosine 5'-phosphosulfate synthase 2): involved in, IMP PMID:19474428; IEA; IBA
- PAPSS1 (3'-phosphoadenosine 5'-phosphosulfate synthase 1): involved in, IDA PMID:14747722; IEA; IBA
